GO term: CAAX-protein geranylgeranyltransferase complex
Species: Sus scrofa
Database: Gene Ontology annotations
Description: A heterodimeric enzyme, composed of an alpha and a beta subunit. Participates in the post-translational C-terminal modification of several small GTPases, allowing their targeting to the membrane.
Identifier: GO:0005953
Parent terms: is a intracellular protein-containing complex; is a transferase complex
Aspect: cellular component
Evidence codes: IBA biological aspect of ancestor; IEA electronic annotation

Genes annotated directly (2):
- PGGT1B (protein geranylgeranyltransferase type I subunit beta): part of, IEA; IBA
- FNTA (farnesyltransferase, CAAX box, subunit alpha): part of, IEA
